PFOCR Pathways 2023
Organism: Homo sapiens
Source: Enrichr
Each entry lists genes read from a pathway figure of a published paper.

PMC5292790 F1: CD209E, VDR, CD163, CD4, LRP1, CD209, LILRA2, LDLR
PMC5293166 F4: SELL, IFNG, PTEN, CCR7, BACH2, FOXP3, C2, FOXO1
PMC5293764 F1: ACAD9, FH, PGK1, GAPDH-PS15, TKT, GAPDH, FLNB
PMC5294487 F1: CYP17A1, CYP11A1, CYP1A2, CYP1A1, CYP3A4, COMT, CYP19A1
PMC5294958 F1: SMAD3, SMAD2, SMAD4, SMAD6, TGFBR2
PMC5294960 F1: SMAD3, SMAD2, SMAD4, TRAF4, TRAF6, MAP3K7, MTOR, TGFBR1
PMC5295004 F8: SMAD5, CD28, CTLA4, RUNX3, FOXP3
PMC5295669 F2: PCNA, RAD51, POLE, RAD52, PIF1, POLK
PMC5295849 F9: CXCL12, CXCR4, PLCG1, RAC1, TSC2, TSC1
PMC5296320 F2: G6PC1, MAG, GC, GOPC, RICTOR, PDK1, GCK
PMC5296610 F4: NNMT, TRB, CNR2, FAS, NES, ESPN, CP
PMC5296735 F5: CSF3R, CXCR2, CXCR1, BCL6, FOS, CSF2RA, CXCL16
PMC5297047 F6: GRK2, SRC, GRK4, STAT3, BRAF
PMC5297719 F1: SRC, GSK3B, GSK3A, PTEN, MET, BRAF, IGF1R
PMC5298971 F1: CYP27A1, VIT, CYP27B1, VDR, CYP24A1, CYP2R1
PMC6737011 F9: IDH1, MAL, IDH2, GLS, CIT, CS
PMC6996360 F3: HIP1, SHH, APC, SMO, SUFU, PTCH1
PMC5301276 F2: INPP4B, AKT3, AKT1, AKT2, PTEN, PDK1
PMC5302168 F8: DUSP6, RPS6, RASA2, SPRY2, GRB2, MTOR, JAK2
PMC5303000 F2: NDRG4, MYC, VHL, GLS, NDRG3, NDRG2, NDRG1, HK2
PMC5306179 F1: BCR, DAP, REL, TNF, RELB
PMC5308742 F8: NAMPT, BCL6, QPRT, SIRT1, FOXO1
PMC3049553 F1: NRAS, SRC, GNAQ, PTEN, BRAF, GRB2, MTOR, TYR
PMC5310224 F3: IL1B, GSK3B, TRAF6, TNF, TLR4, ATF4
PMC5310224 F5: XBP1, TXNIP, NLRP3, TNF, ATF6, ATF4, ATF5
PMC5313050 F3: CYP2C9, CPT2, CYP2C66, FAS, CYP2C65, PGD, ACOT4
PMC2939266 F3: ATF1, CREM, PTEN, DRD2, PDK1, ATF1-PS, MTOR
PMC2642591 F1: ADH4, ADH5, APC, ALDH1A1, CCR9, FOXP3
PMC5315647 F7: POMC, MC1R, XPA, MITF, TYR, ATR
PMC5316308 F2: TEC, LYN, SRC, SYK, BTK, PLCG2, FYN, LAT
PMC5318464 F1: TLR2, MYD88, IL16, NLRP3, CD14, TLR4
PMC4090903 F2: CXCL10, MYD88, IRAK1, TIRAP, IRAK4, CD14, TLR4
PMC5320748 F1: AR, IRS1, BAD, IGF1, ELK1, MTOR, IGF1R
PMC5321202 F1: IL18BP, IL10, IL6, NLRP3, TIMP1
PMC5321522 F1: TIGAR, IDH2, FAS, F2, GLS
PMC5321802 F2: IL22, STAT3, IL22B, JAK1, BMP6, JAK2
PMC5321852 F4: IL11, SMAD3, COL1A1, TRPC6, IL10, TRPC4, CDH2
PMC6509080 F2: PLTP, CETP, TG, ABCA1, ABCG1, APOE, LCAT, LDLR
PMC7456147 F1: YAP1, VGLL1, TAFAZZIN, TEAD1, VGLL3, TEAD2, TEAD3, TEAD4
PMC5326762 F2: EPO, IRS1, KEAP1, VHL, AKT2, ADM, PBK, EPOR
